# 12972399-Table1

Organism: Homo sapiens
Source: Harmonizome dataset GeneSigDB Published Gene Signatures
Set type: PubMedID
Association: gene-PubMedID associations by PubMedID of publication reporting gene signature
Measurement: association by data aggregation

Genes (58):
ACP5 BCL2A1 BIRC3 BLNK BTK C1QA C1QC C3 CAPRIN1 CCL17 CCL19 CCL7 CCL8 CCR5 CD19 CD37 CD52 CD72 CD79A CD79B CFP CHI3L1 CLEC11A CR2 CTSK
CXCL12 CXCL13 DHCR7 EBI3 ENPP2 FPR1 GFRA2 HLA-DMB HLA-DQA1 HLA-DQB1 HLA-DRB5 IL4I1 IRF4 LCN2 LPAR1 LTB LY6D LY86 MARCO MCM5 MMP12 MS4A1 MTHFS NCF4 PIGR
POU2AF1 PTPN6 RELB S100A4 SAA3P SIRPA TCEA3 VAV1

Study: PMID:12972399
Link: http://genesigdb.org/genesigdb/signaturedetail.jsp?signatureId=12972399-Table1
